Organism: Homo sapiens
Source: miEAA, GO Annotations indirect mature

microRNAs (63):
hsa-miR-331-3p hsa-miR-4647 hsa-miR-486-3p hsa-miR-4758-3p hsa-miR-363-3p hsa-miR-505-5p hsa-miR-4662b hsa-miR-6872-3p hsa-miR-3200-3p hsa-miR-4771 hsa-miR-4463 hsa-miR-1-3p hsa-miR-873-5p hsa-miR-26b-5p hsa-miR-92a-3p hsa-let-7a-2-3p hsa-miR-3675-5p hsa-miR-943 hsa-miR-500a-3p hsa-miR-32-5p hsa-miR-939-3p hsa-miR-18a-5p hsa-miR-301a-3p hsa-miR-367-3p hsa-miR-18b-5p
hsa-miR-1286 hsa-miR-92b-3p hsa-miR-1285-3p hsa-miR-34a-5p hsa-miR-7162-3p hsa-miR-6807-5p hsa-miR-196a-3p hsa-miR-3200-5p hsa-miR-186-5p hsa-miR-25-3p hsa-miR-7703 hsa-miR-5008-5p hsa-miR-6499-3p hsa-miR-6720-5p hsa-miR-6089 hsa-miR-767-5p hsa-let-7g-3p hsa-miR-4477b hsa-miR-4426 hsa-miR-4735-3p hsa-miR-508-5p hsa-miR-6512-3p hsa-miR-7856-5p hsa-miR-3187-5p hsa-miR-4793-3p
hsa-miR-612 hsa-miR-766-3p hsa-miR-6860 hsa-miR-4722-5p hsa-miR-4649-3p hsa-miR-4699-5p hsa-miR-4494 hsa-miR-5189-5p hsa-miR-874-5p hsa-miR-552-3p hsa-miR-6516-5p hsa-miR-661 hsa-miR-455-3p

microRNA set: 'de novo' UMP biosynthetic process (GO:0044205)
